Organism: Canis lupus familiaris
Source: Gene Ontology annotations
Aspect: biological process
Evidence codes: IBA biological aspect of ancestor; IEA electronic annotation; ISS sequence or structural similarity

Genes annotated directly (6):
- OPN4 (opsin 4): involved in, IBA; IEA
- PPARA (peroxisome proliferator activated receptor alpha): involved in, ISS
- PPARG (peroxisome proliferator activated receptor gamma): involved in, ISS
- PPP1CA (protein phosphatase 1 catalytic subunit alpha): involved in, IEA; ISS; IBA
- PPP1CC (protein phosphatase 1 catalytic subunit gamma): involved in, IBA
- PRKDC (protein kinase, DNA-activated, catalytic subunit): involved in, ISS

Genes annotated directly: involved in, IEA (32):
- BHLHE40 (basic helix-loop-helix family member e40)
- CCAR2 (cell cycle and apoptosis regulator 2)
- CDK1 (cyclin dependent kinase 1)
- CLOCK
- CRY1
- CRY2
- DDB1 (damage specific DNA binding protein 1)
- DRD4 (dopamine receptor D4)
- EZH2 (enhancer of zeste 2 polycomb repressive complex 2 subunit)
- FBXL3 (F-box and leucine rich repeat protein 3)
- FBXW7 (F-box and WD repeat domain containing 7)
- GSK3B (glycogen synthase kinase 3 beta)
- HDAC3 (histone deacetylase 3)
- HNF4A (hepatocyte nuclear factor 4 alpha)
- HNRNPD (heterogeneous nuclear ribonucleoprotein D)
- ID2 (inhibitor of DNA binding 2)
- KDM2A (lysine demethylase 2A)
- MAGEL2 (MAGE family member L2)
- MTOR (mechanistic target of rapamycin kinase)
- NOCT (nocturnin)
- NR1D1 (nuclear receptor subfamily 1 group D member 1)
- NR1D2 (nuclear receptor subfamily 1 group D member 2)
- PER1
- PPP1CB (protein phosphatase 1 catalytic subunit beta)
- PRKAA1 (protein kinase AMP-activated catalytic subunit alpha 1)
- PRKAA2 (protein kinase AMP-activated catalytic subunit alpha 2)
- PRKCG (protein kinase C gamma)
- PROX1 (prospero homeobox 1)
- PSPC1 (paraspeckle component 1)
- SIAH2 (siah E3 ubiquitin protein ligase 2)
- SPSB4 (splA/ryanodine receptor domain and SOCS box containing 4)
- UBE3A (ubiquitin protein ligase E3A)

Further genes annotated to more specific terms (23):
ADA, ADRB1, ATOH7, BMAL1, BMAL2, CIPC, CRTC1, GHRL, GNAQ, HCRTR2, NLGN1, OPN5, PASD1, PDE6B, PER2, PER3, PIWIL2, PTGDS, RBM4B, SIK1, SIN3A, THRAP3, TP53

GO term: regulation of circadian rhythm
Any process that modulates the frequency, rate or extent of a circadian rhythm. A circadian rhythm is a biological process in an organism that recurs with a regularity of approximately 24 hours.
Identifier: GO:0042752
Parent terms: is a regulation of biological process
Regulates: regulates circadian rhythm
Child terms with annotated genes: entrainment of circadian clock (17); regulation of circadian sleep/wake cycle (8); positive regulation of circadian rhythm (6); negative regulation of circadian rhythm (7); regulation of locomotor rhythm (1)
